# Bowman's capsule of mature renal corpuscle

Organism: Mus musculus
Source: Alliance of Genome Resources curated wild-type expression
Aspect: anatomical structure

Genes expressed here (30):
- Ntn4 (netrin 4): (TS28, RNA in situ) PMID:10940631
- Ncam1 (neural cell adhesion molecule 1): (TS28, immunohistochemistry) PMID:3048972
- Angpt1 (angiopoietin 1): (TS27, RNA in situ) PMID:10446940
- Cldn1 (claudin 1): (TS26, RNA in situ)
- Cd2ap (CD2-associated protein): (TS25, RNA in situ) PMID:10913159; (TS25, immunohistochemistry) PMID:10913159
- Enpp2 (ectonucleotide pyrophosphatase/phosphodiesterase 2): (TS26, RNA in situ) PMID:10473125
- Cdkn1c (cyclin dependent kinase inhibitor 1C): (TS26, RNA in situ)
- Cldn2 (claudin 2): (TS26, RNA in situ)
- Itga7 (integrin alpha 7): (TS28, RNA in situ)
- Serpinh1 (serine (or cysteine) peptidase inhibitor, clade H, member 1): (TS25, immunohistochemistry) PMID:9880238
- Arvcf (armadillo repeat gene deleted in velocardiofacial syndrome): (TS28, immunohistochemistry) PMID:18600340
- Podxl (podocalyxin-like): (TS26, RNA in situ)
- Dgkq (diacylglycerol kinase, theta): (TS25, immunohistochemistry) PMID:24079595
- Hhex (hematopoietically expressed homeobox): (TS28, RNA in situ)
- Lrp2 (low density lipoprotein receptor-related protein 2): (TS26, RNA in situ)
- Dag1 (dystroglycan 1): (TS26, RNA in situ) PMID:7790379
- Nphs2 (nephrosis 2, podocin): (TS28, knock-in reporter) PMID:28187984; (TS28, RNA in situ); 1 more
- Lamc3 (laminin gamma 3): (TS28, immunohistochemistry) PMID:22222602
- Axl (AXL receptor tyrosine kinase): (TS28, RNA in situ) PMID:1320243
- Prodh2 (proline dehydrogenase (oxidase) 2): (TS26, RNA in situ)
- Slit2 (slit guidance ligand 2): (TS26, RNA in situ)
- Ptpn13 (protein tyrosine phosphatase, non-receptor type 13): (TS26, RNA in situ) PMID:8749712
- Cd83 (CD83 antigen): (TS28, RNA in situ)
- Sfi1 (Sfi1 homolog, spindle assembly associated (yeast)): (TS26, RNA in situ)
- Col18a1 (collagen, type XVIII, alpha 1): (TS28, RNA in situ)
- Scara5 (scavenger receptor class A, member 5): (TS28, immunohistochemistry) PMID:23499552
- Lamb1 (laminin B1): (TS28, RNA in situ)
- Cldn6 (claudin 6): (TS28, RNA in situ)
- Plod2 (procollagen lysine, 2-oxoglutarate 5-dioxygenase 2): (TS28, immunohistochemistry) PMID:16996725
- Tsc22d1 (TSC22 domain family, member 1): (TS28, RNA in situ); (TS26, RNA in situ)

Further genes annotated to more specific terms (10):
Adamts1, Adgrg6, Ar, Ccdc198, Limk1, Pacsin2, Pkd1, Slc25a5, Tjp1, Wt1

Identifier: EMAPA:28257
Parent terms: part of mature renal corpuscle
Child terms with annotated genes: parietal epithelium of mature renal corpuscle (22)
